tumor necrosis factor receptor binding
Macaca mulatta, Gene Ontology annotations

Binding to a tumor necrosis factor receptor.

Identifier: GO:0005164
Synonyms: TNF receptor binding
Parent terms: is a tumor necrosis factor receptor superfamily binding
Aspect: molecular function
Evidence codes: IBA biological aspect of ancestor; IEA electronic annotation

Genes annotated directly (3):
- TRAF1 (TNF receptor associated factor 1): enables, IEA; IBA
- TRAF2 (TNF receptor associated factor 2): enables, IEA; IBA
- TRIM37 (tripartite motif containing 37): enables, IBA; IEA

Genes annotated directly: enables, IEA (25):
- BABAM2 (BRISC and BRCA1 A complex member 2)
- CD40LG (CD40 ligand)
- CD70 (CD70 molecule)
- EDA (ectodysplasin A)
- FASLG (Fas ligand)
- LTA (lymphotoxin alpha)
- LTB (lymphotoxin beta)
- SIVA1 (SIVA1 apoptosis inducing factor)
- STAT1 (signal transducer and activator of transcription 1)
- TNF (tumor necrosis factor)
- TNFSF10 (TNF superfamily member 10)
- TNFSF11 (TNF superfamily member 11)
- TNFSF12 (TNF superfamily member 12)
- TNFSF13 (TNF superfamily member 13)
- TNFSF13B (TNF superfamily member 13b)
- TNFSF14 (TNF superfamily member 14)
- TNFSF15 (TNF superfamily member 15)
- TNFSF18 (TNF superfamily member 18)
- TNFSF4 (TNF superfamily member 4)
- TNFSF8 (TNF superfamily member 8)
- TNFSF9 (TNF superfamily member 9)
- TRAF3 (TNF receptor associated factor 3)
- TRAF4 (TNF receptor associated factor 4)
- TRAF5 (TNF receptor associated factor 5)
- TRAF6 (TNF receptor associated factor 6)
